Disease: Johanson-Blizzard syndrome
Species: Homo sapiens
Database: DisGeNET, all sources
UMLS: C0175692
Class: Disease or Syndrome

Score 0.3 or more (1):
UBR1

Score below 0.1, mostly text-mined (6):
- CCND1 (cyclin D1)
- NPHP1 (nephrocystin 1)
- RPGRIP1L (RPGRIP1 like)
- AHI1 (Abelson helper integration site 1)
- CC2D2A (coiled-coil and C2 domain containing 2A)
- TMEM67 (transmembrane protein 67)
